# NCI-H2171

Organism: Homo sapiens
Source: Enrichr library DepMap CRISPR GeneDependency CellLines 2023
Set type: genes whose CRISPR knockout reduces the fitness of a cancer cell line
Resource: https://depmap.org/

Genes (319):
PARL, C9orf78, COX10, SCNM1, NACA2, PDCL3, GTSE1, BSG, SGO2, PFAS, OR4K1, SAP130, ZNF468, ZWILCH, SLC16A1, EIF5B, RPRD2, BMAL2, PAN2, MAD1L1, COX5B, MIMS1, MRPS17, MAEA, ORC3,
VEZF1, LENG8, NEUROD1, UQCRB, KMT2D, VPS45, NSMCE2, NOSIP, MIB1, PRRC2A, DLST, ATXN10, SCG5, PRPF39, CASC3, CLPB, PPIH, TADA3, GON4L, HAX1, KNTC1, TNFRSF8, COX19, MRPL19, ABHD17A,
MRPL58, USE1, COA6, LGALS9B, SPATA31A7, UBA5, COG2, SUPT7L, PRDM10, SDHAF2, PTTG1, CEP250, CEP55, TRIP13, FARS2, AURKAIP1, TEFM, NUP58, DDX28, VPS36, H2AC25, HDGFL2, HASPIN, DRAP1, FKBP1A,
MYO1H, TIMM8A, CAB39, RANBP1, MRPL48, VPS52, MRPS28, PPCS, KRT18, CYC1, PQBP1, PI4KB, SNRNP48, CPAP, MBTD1, ZNHIT1, MBD3, TPRKB, CIT, PRORP, AHCYL1, MTHFD1, SLC3A2, SEC62, VEZT,
COASY, BRAP, SNAP29, CWC25, COX6B1, MRPS18B, GOLGA8R, ADAT3, MBTPS2, NAMPT, MLX, BET1, EHMT2, VPS54, TRAPPC2L, C1QTNF4, VTI1B, CCDC144A, MT2A, COA7, RMND5A, FPGS, BRCA1, ATIC, EXOC8,
MRPS6, GATAD2A, IGLON5, ANKS6, RHBDF1, SLC30A9, ZNF273, CSDE1, DNAJB6, MRPL11, METTL1, TSPYL5, UBE2V1, RBSN, UQCRQ, ASH2L, EIF5AL1, RPP25L, TCERG1, POTEH, DIDO1, PDS5A, PDCL, AIFM1, RNF181,
RSPH9, RPIA, IRS2, COG4, MRPS2, MRPL47, LCE1B, KRTAP9-6, GFM1, ZW10, CXXC1, CMC1, MYBL2, NAF1, SDHB, NXT1, CEP85, LCN10, TYRO3, UBE2S, SFTA2, HIGD2A, DHODH, DCTN1, SSBP3,
ACTR5, CIRSR, MRPS18C, LIN54, MPHOSPH8, CITED4, E2F1, MRPL28, UBB, DICER1, CCDC12, C18ORF21, CUL2, EXOC2, GOLGA6D, MRPS35, MRPS27, COA3, UFM1, IPPK, MRPL12, GUCA2A, TRNAU1AP, PIK3CA, TMEM41B,
MRPS15, MXRA7, MRPL9, CYB561D1, UBAP2L, HADHA, PTBP1, MED7, TSEN34, OR4C46, ADSS2, NFIA, SYNCRIP, TRUB2, WAPL, H3C11, RFWD3, MRPL14, GOLGA8N, UMPS, QRSL1, RFK, MCMBP, NASP, RCC1L,
HTRA2, KRABD5, TACC3, DPY30, DNAJC19, SPAG5, ZNF705B, AARS2, TUFM, ATP5MGL, UQCR10, PCM1, IDH3A, H2AC7, GPATCH1, EPC2, KIF14, SNRPA, NDUFA13, INSM1, BAD, LENG1, COX6C, GART, SUPT3H,
GPR137, VPS16, TOR2A, HSP90AA1, DCAF15, RIPK3, MED10, MRPL18, POLR1G, MRPL24, CHTF8, RGPD4, PNISR, CNN2, HNRNPA1L2, MRPL50, MRE11, PNKP, VPS53, WDR4, YEATS2, NSRP1, PARS2, EIF4H, ZC3H3,
COA5, MRPS31, TNNT2, PAN3, PDCD6IP, CBLL1, PHF12, SLC25A26, NAA35, SUCLA2, ZNF367, COX14, DHX30, SDHA, SLC25A38, UFL1, RARS2, MRPS25, BARD1, PTMS, AGAP9, RNF40, RFC1, STRIP1, NDE1,
UFC1, PPP6R3, PSRC1, MRPL46, C16orf86, LIG1, LENEP, EPOP, SLC20A1, LAGE3, GOLGA8M, MRPL23, CAD, UTP14A, GGTLC1, DLGAP5, PMVK, BCS1L, NSUN4
